Endothelial progenitor cell, Blood
Homo sapiens, CellMarker 2.0

Cell Ontology: CL:0002619
Papers: The decrement in circulating endothelial progenitor cells (EPCs) in type 2 diabetes is independent of the severity of the hypoadiponectemia. Diabetes/metabolism research and reviews 2011 (PMID 21294240) | Decreased levels and function of circulating endothelial progenitor cells in unruptured intracranial saccular aneurysm patients. Neurological sciences : official journal of the Italian Neurological Society and of the Italian Society of Clinical Neurophysiology 2013 (PMID 23703397) | Circulating endothelial progenitor cells in hypertensive patients with increased arterial stiffness. Journal of clinical hypertension (Greenwich, Conn.) 2014 (PMID 24641802) | Effects of aerobic interval training and continuous training on cellular markers of endothelial integrity in coronary artery disease: a SAINTEX-CAD substudy. American journal of physiology. Heart and circulatory physiology 2015 (PMID 26453327)
Tissue: Blood
Condition: normal

Marker genes (5):
- KDR (kinase insert domain receptor): experiment (PMID 21294240, 26453327)
- PTPRC (protein tyrosine phosphatase receptor type C): reported as CD45; experiment (PMID 24641802, 26453327)
- EGFR2: experiment (PMID 23703397)
- CD34 (CD34 molecule): experiment (PMID 21294240, 23703397, 24641802, 26453327)
- PROM1 (prominin 1): reported as CD133; experiment (PMID 21294240, 23703397, 24641802)
